Set: ITIH4-AS1
Species: Homo sapiens
Database: Enrichr library lncHUB lncRNA Co-Expression
Set type: genes whose expression correlates most with the named gene across public RNA-seq samples
Resource: https://amp.pharm.mssm.edu/lnchub/

Genes (100):
- A1BG (alpha-1-B glycoprotein)
- A1CF (APOBEC1 complementation factor)
- AADAC (arylacetamide deacetylase)
- ABCB4 (ATP binding cassette subfamily B member 4)
- ABCC6 (ATP binding cassette subfamily C member 6)
- ABCG5 (ATP binding cassette subfamily G member 5)
- ABCG8 (ATP binding cassette subfamily G member 8)
- ACOT12 (acyl-CoA thioesterase 12)
- ACSM5 (acyl-CoA synthetase medium chain family member 5)
- ADH1A (alcohol dehydrogenase 1A (class I), alpha polypeptide)
- ADH4 (alcohol dehydrogenase 4 (class II), pi polypeptide)
- ADH6 (alcohol dehydrogenase 6 (class V))
- AFM (afamin)
- AGXT (alanine--glyoxylate aminotransferase)
- ALB (albumin)
- AMDHD1 (amidohydrolase domain containing 1)
- ANG (angiogenin)
- ANGPTL3 (angiopoietin like 3)
- APCS (amyloid P component, serum)
- APOA5 (apolipoprotein A5)
- APOF (apolipoprotein F)
- ARG1 (arginase 1)
- ASGR1 (asialoglycoprotein receptor 1)
- C4BPB (complement component 4 binding protein beta)
- C5 (complement C5)
- C6 (complement C6)
- C8A (complement C8 alpha chain)
- C8B (complement C8 beta chain)
- C8G (complement C8 gamma chain)
- C9 (complement C9)
- CFHR1 (complement factor H related 1)
- CFHR2 (complement factor H related 2)
- CFHR4 (complement factor H related 4)
- CPB2 (carboxypeptidase B2)
- CPN2 (carboxypeptidase N subunit 2)
- CYP2C8 (cytochrome P450 family 2 subfamily C member 8)
- CYP2C9 (cytochrome P450 family 2 subfamily C member 9)
- CYP4A22 (cytochrome P450 family 4 subfamily A member 22)
- CYP4F2 (cytochrome P450 family 4 subfamily F member 2)
- CYP8B1 (cytochrome P450 family 8 subfamily B member 1)
- F11 (coagulation factor XI)
- F12 (coagulation factor XII)
- F13B (coagulation factor XIII B chain)
- F2 (coagulation factor II, thrombin)
- F7 (coagulation factor VII)
- F9 (coagulation factor IX)
- FGA (fibrinogen alpha chain)
- FGB (fibrinogen beta chain)
- FTCD (formimidoyltransferase cyclodeaminase)
- GCKR (glucokinase regulator)
- GLYCTK (glycerate kinase)
- GYS2 (glycogen synthase 2)
- HAO1 (hydroxyacid oxidase 1)
- HP (haptoglobin)
- HPR (haptoglobin-related protein)
- HPX (hemopexin)
- HSD17B6 (hydroxysteroid 17-beta dehydrogenase 6)
- IL27 (interleukin 27)
- INHBC (inhibin subunit beta C)
- ITIH1 (inter-alpha-trypsin inhibitor heavy chain 1)
- ITIH3 (inter-alpha-trypsin inhibitor heavy chain 3)
- ITIH4 (inter-alpha-trypsin inhibitor heavy chain 4)
- KLKB1 (kallikrein B1)
- LEAP2 (liver enriched antimicrobial peptide 2)
- LPA (lipoprotein(a))
- LRG1 (leucine rich alpha-2-glycoprotein 1)
- MASP2 (MBL associated serine protease 2)
- MAT1A (methionine adenosyltransferase 1A)
- MBL2 (mannose binding lectin 2)
- MST1 (macrophage stimulating 1)
- OTC (ornithine transcarbamylase)
- PIPOX (pipecolic acid and sarcosine oxidase)
- PLG (plasminogen)
- PLGLB1 (plasminogen like B1)
- PLGLB2 (plasminogen like B2)
- PON1 (paraoxonase 1)
- PON3 (paraoxonase 3)
- PROC (protein C, inactivator of coagulation factors Va and VIIIa)
- PROZ (protein Z, vitamin K dependent plasma glycoprotein)
- RBP4 (retinol binding protein 4)
- RDH16 (retinol dehydrogenase 16)
- SAA4 (serum amyloid A4, constitutive)
- SARDH (sarcosine dehydrogenase)
- SERPINA10 (serpin family A member 10)
- SERPINA11 (serpin family A member 11)
- SERPINA2 (serpin family A member 2 (gene/pseudogene))
- SERPINA4 (serpin family A member 4)
- SERPINC1 (serpin family C member 1)
- SERPIND1 (serpin family D member 1)
- SLC10A1 (solute carrier family 10 member 1)
- SLC13A5 (solute carrier family 13 member 5)
- SLC27A5 (solute carrier family 27 member 5)
- SLC2A2 (solute carrier family 2 member 2)
- SLC38A4 (solute carrier family 38 member 4)
- SLCO1B1 (solute carrier organic anion transporter family member 1B1)
- TDO2 (tryptophan 2,3-dioxygenase)
- TFR2 (transferrin receptor 2)
- TTPA (alpha tocopherol transfer protein)
- UGT2B10 (UDP glucuronosyltransferase family 2 member B10)
- UPB1 (beta-ureidopropionase 1)
